Organism: Homo sapiens
Source: Harmonizome dataset HMDB Metabolites of Enzymes
Set type: metabolite
Association: protein-metabolite associations by manual literature curation
Measurement: association by literature curation

Genes (77):
- ABCB4 (ATP binding cassette subfamily B member 4)
- APOA5 (apolipoprotein A5)
- ARFGAP1 (ARF GTPase activating protein 1)
- ATP10A (ATPase phospholipid transporting 10A (putative))
- ATP10B (ATPase phospholipid transporting 10B (putative))
- ATP10D (ATPase phospholipid transporting 10D (putative))
- ATP11A (ATPase phospholipid transporting 11A)
- ATP11B (ATPase phospholipid transporting 11B (putative))
- ATP11C (ATPase phospholipid transporting 11C (ATP11C blood group))
- ATP8A1 (ATPase phospholipid transporting 8A1)
- ATP8A2 (ATPase phospholipid transporting 8A2)
- ATP8B1 (ATPase phospholipid transporting 8B1)
- ATP8B2 (ATPase phospholipid transporting 8B2)
- ATP8B3 (ATPase phospholipid transporting 8B3)
- ATP8B4 (ATPase phospholipid transporting 8B4 (putative))
- ATP9A (ATPase phospholipid transporting 9A)
- BDH1 (3-hydroxybutyrate dehydrogenase 1)
- CEPT1 (choline/ethanolamine phosphotransferase 1)
- CHKA (choline kinase alpha)
- CHPT1 (choline phosphotransferase 1)
- CLC (Charcot-Leyden crystal galectin)
- LCAT (lecithin-cholesterol acyltransferase)
- LPCAT1 (lysophosphatidylcholine acyltransferase 1)
- LPCAT2 (lysophosphatidylcholine acyltransferase 2)
- LPCAT3 (lysophosphatidylcholine acyltransferase 3)
- LRAT (lecithin retinol acyltransferase)
- LYPLA1 (lysophospholipase 1)
- LYPLA2 (lysophospholipase 2)
- MOGAT2 (monoacylglycerol O-acyltransferase 2)
- PCTP (phosphatidylcholine transfer protein)
- PCYT1A (phosphate cytidylyltransferase 1A, choline)
- PCYT1B (phosphate cytidylyltransferase 1B, choline)
- PEBP1 (phosphatidylethanolamine binding protein 1)
- PEBP4 (phosphatidylethanolamine binding protein 4)
- PEMT (phosphatidylethanolamine N-methyltransferase)
- PITPNA (phosphatidylinositol transfer protein alpha)
- PITPNB (phosphatidylinositol transfer protein beta)
- PITPNM1 (phosphatidylinositol transfer protein membrane associated 1)
- PITPNM2 (phosphatidylinositol transfer protein membrane associated 2)
- PITPNM3 (PITPNM family member 3)
- PLA2G10 (phospholipase A2 group X)
- PLA2G12A (phospholipase A2 group XIIA)
- PLA2G12B (phospholipase A2 group XIIB)
- PLA2G15 (phospholipase A2 group XV)
- PLA2G1B (phospholipase A2 group IB)
- PLA2G2A (phospholipase A2 group IIA)
- PLA2G2C (phospholipase A2 group IIC)
- PLA2G2D (phospholipase A2 group IID)
- PLA2G2E (phospholipase A2 group IIE)
- PLA2G2F (phospholipase A2 group IIF)
- PLA2G3 (phospholipase A2 group III)
- PLA2G4A (phospholipase A2 group IVA)
- PLA2G4B (phospholipase A2 group IVB)
- PLA2G4C (phospholipase A2 group IVC)
- PLA2G4D (phospholipase A2 group IVD)
- PLA2G4E (phospholipase A2 group IVE)
- PLA2G4F (phospholipase A2 group IVF)
- PLA2G5 (phospholipase A2 group V)
- PLA2G6 (phospholipase A2 group VI)
- PLB1 (phospholipase B1)
- PLCD3 (phospholipase C delta 3)
- PLD1 (phospholipase D1)
- PLD2 (phospholipase D2)
- PLD3 (phospholipase D family member 3)
- PLD4 (phospholipase D family member 4)
- PLD6 (phospholipase D family member 6)
- PLSCR1 (phospholipid scramblase 1)
- PLSCR2 (phospholipid scramblase 2)
- PLSCR3 (phospholipid scramblase 3)
- PLSCR4 (phospholipid scramblase 4)
- PLSCR5 (phospholipid scramblase family member 5)
- PLTP (phospholipid transfer protein)
- PNPLA6 (patatin like domain 6, lysophospholipase)
- PTDSS1 (phosphatidylserine synthase 1)
- SCGB1A1 (secretoglobin family 1A member 1)
- SGMS1 (sphingomyelin synthase 1)
- SGMS2 (sphingomyelin synthase 2)

Gene set: PC(20:3(5Z,8Z,11Z)/22:5(4Z,7Z,10Z,13Z,16Z))
Link: http://www.hmdb.ca/metabolites/HMDB08385
